# PMC6604319-13072 2019 278 MOESM3 ESM.xlsx-CEM Ect TET2 DEGs DMRs hDMRs-CCRF-CEM EV Vs Ectopic TET2 TET2

Organism: Homo sapiens
Source: Enrichr library Rummagene transcription factors
Set type: gene sets mined from supplementary tables of open-access papers
Resource: https://rummagene.com/

Genes (1577):
KCNRG NOG SLC25A1 RNF166 IPO4 PDHX DTL PPP1R18 RAI1 KANSL3 HEXD MTX2 FRMD8 EVPL RNF208 SULT1A4 AMD1 UBASH3A ZBTB1 ZNF551 TP53I11 MEGF8 UBE2E2 ADPRM ZNF235
TM7SF2 VANGL1 CXCL2 SGSM2 FAM193B ADNP ZNF583 THAP2 CMTM7 H4C1 CABLES2 BTBD6 ZNF296 SELPLG KRT8 SMPD3 MAML3 CREB3L4 IFITM1 NSMCE1 WIPF2 PTEN CIAO2B AP1S1 RNASE3
XXYLT1 PUS10 OSGEP NACA PSEN2 ZBTB3 ZNF324 UAP1 MDC1 CXCL1 PLA2G4B POLG2 MCAT RSAD2 BLZF1 GYS1 PTPRF CCDC74A TBC1D20 SEL1L3 FGFRL1 PRKAG1 COMT MED18 DND1
RPL31 GJA3 FDX2 FBXL20 USP27X CCL5 INO80B IGFBP6 WDR6 HIKESHI TMEM135 FRS2 RALB PSMB9 CAPNS1 LTA SH2B2 KCNK5 JRK BCLAF1 DENND10P1 SLC25A20 ENTR1 GFER ENO2
UNG HMOX1 ZNF117 CYTH4 GCC2 IFI30 YBX3 FBXO34 LAMTOR2 TTK SREBF1 RANGRF SESN1 H2BC13 HOXB7 DHRS7 EEF2KMT CHP1 ZFP82 ANKRD22 CENATAC APH1B TAS2R14 POLDIP3 CHD9
DUSP6 TAX1BP3 SMIM24 CYP51A1 BORCS7 CLP1 FOSL1 CCNQ IFT27 DYNLT2B SLC19A2 TIMM17B PCYOX1 ATG4B CCDC24 ALG1 NPHP3 TRMO ZNF726 SLC30A9 RASA4 SMARCB1 MALSU1 ZNF317 FKTN
BCAT1 H4C4 IGFLR1 BCL11A FAM219B AGFG2 HCST TAF6L TRIM56 ANKRD13B CLCN2 ACTN4 DMAC1 ACOT2 ATP6V0E2 ITPR2 DGKG ANKRD49 WDR83 MOSPD2 AGA NGDN OMA1 PEX1 MAPKBP1
COPS7A CLDND2 ACTN1 AGAP1 HOXA10 APOBEC3B PLEKHM2 ECSIT GATA2 PIK3CB BBC3 CIAPIN1 AMN1 SRGN RBM14-RBM4 GLUD1 ZC3H11B CYC1 RIPK3 TTPAL HDC PACS1 RAI14 PIK3R3 DDIAS
TUBGCP6 PALD1 SCAF8 SPARC CAST CCSAP BBIP1 HDHD2 NSD1 RAB3D SH3PXD2A MAST1 PEDS1 SURF1 VAMP7 MSX1 RAB28 NECAB3 CREB1 SEPHS1 HAS3 SLC16A7 EIF2AK3 G3BP1 FREY1
TEN1 XPC STYX RCSD1 GEN1 TMEM63B PRSS57 ANXA7 LAT2 WDR1 MAP4 NIP7 FAM219A TSPO SEPHS2 NPPC SLC25A46 FAM161B BCAP29 THPO FTH1 BRI3 PIAS1 PGM3 GIMAP6
CYLD SELENON GGA3 FOXK2 AIF1L PCGF3 CTU1 KIF3C RELL1 MAGT1 RAB12 MAP2K3 R3HCC1 SNU13 SNAPC2 SLA2 SOAT2 ZC3H11A ASAH1 MLX RNF31 TYSND1 GLO1 TBC1D10B GABARAP
CAPZA1 IRAK4 LIN7B KCNN4 LZTFL1 SLC4A7 PSMA8 CREB3L3 SRP9 MCEE PRKCA CARD19 SCAMP1 ZNF260 COPS6 ZBTB8A STOX1 RERE KLRK1 XPO4 MGAT4A CNOT12 SULT1A1 ADAMTS19 ARHGAP35
RNF146 BLOC1S4 EOGT TBC1D10C CTSG CHURC1-FNTB ACTR1A SVIL KPNA6 TEC ACAD8 LYSET PPM1N GLRX2 ASNSD1 TSPYL2 RTL8A MFNG TMUB2 CXXC5 POU4F1 ZC4H2 CERS4 UHMK1 DEPDC1
TATDN1 MDM4 SMG7 PDPK1 GFI1 SACS PMVK PRICKLE3 RNASET2 ZNF268 KLRC4-KLRK1 BDH1 NPEPL1 FAM216A AMPD3 POU2F2 MEAF6 SLC29A2 DDX3X TMEM205 MED26 COPS4 VMA22 BIVM DNASE2
ZBED6 PHOSPHO2 BRICD5 JMJD7-PLA2G4B CNPY4 SNX12 MBD1 ARHGEF18 BHLHE40 RUMY3 RPS5 ANXA5 NICN1 FAM171A1 EXOG ASPHD1 H4C5 TMEM273 WDFY1 SH3TC1 INSIG1 SH3RF3 RBFA SNAI2 CD79A
SLC39A9 CASP2 IL9R CRLS1 NRSN2 CDK16 EOLA1 ULBP3 CCDC126 MAF1 GCAT ZNF880 NUP62 CCDC107 H2BC18 CLTA ACSL5 SMIM20 POLL DTX2 ELMO2 POLR2J2 MAPK14 MINDY2 LRP5
HACL1 FKBP1A SCML2 ARHGEF19 ISYNA1 CPTP MARVELD1 RABL3 PNKD H4C8 RSAD1 CDC40 COG6 BTD CYB5B METTL15 NDUFAF4 TPK1 TEF MPST SMIM11 ZFP90 KLHL2 GMPPB TNFRSF8
PAQR6 BET1 TOB1 IPO8 PIERCE1 CRABP2 TUBA4A RUMY2 NFE2 SSR4 EEPD1 KCTD21 SLC25A35 HYAL3 ATP1B3 DENND1A VAPB TRAF6 PALM2AKAP2 RTL8C L3MBTL3 FBXO43 EDC3 LIG3 ZNF394
HNRNPR PTRH1 PLEC H3C13 TM9SF1 PMF1 MAD2L1BP PSMD9 YTHDF3 IFIT3 SLC38A6 DAZAP2 PRNP GRB2 TNRC6C LIN52 UBE2NL NCS1 CPSF4 NUDCD2 CDPF1 TYW2 SRR CXCR4 RAD51AP1
POLR2J3 RRAGD S1PR1 PFKFB3 EXT2 SCARF1 YWHAZ TRPC5OS COG8 FBXL6 RHBDD2 PRKCI MRPL3 FBXL12 CYTIP SOCS1 RASAL1 PLSCR3 CFL1 HBS1L EPHB6 SNURF TMEM94 DCAF17 ARHGEF6
PTPN13 CD244 CARHSP1 ANKS3 MYB MGAT2 ZDHHC23 ARID5A DNAJB12 N4BP2 ID1 PDXK SERTAD2 IL1RAP GADD45B PDPR PDPK2P COPS2 KLHL21 CD28 PIBF1 RNF19B EPS8L1 TP53 TPM2
SNX7 MTMR3 CYB561D2 DVL1 H2AC21 ZNF160 DYRK1A DHFR2 E2F6 RNF7 PPARA H2AC7 KLHL8 AP1S2 CDV3 MRFAP1L1 TXNDC5 BCL7B ARL16 WDSUB1 TOR1B APLN METTL15P1 ALG10 VAPA
IMMP1L LNP1 SUSD4 H4C9 PELP1 FAAP100 SLC10A3 SLC35B2 ZHX1 GTF2B HSD11B2 ZNF687 MEX3C GALNT3 ZFP30 TMEM80 EBAG9 PEDS1-UBE2V1 MT2A GDF10 MAP1S SH2D2A SLC22A15 ZNF490 PRIM2
PTPN23 SERF1A CIZ1 NT5C TXNDC11 KANK2 H3C15 APC SMIM29 CNN3 KDELR1 TMPPE PROCA1 HDHD5 GLYCTK TMEM208 BCL2L2 FAM234A LNX2 NCOA4 ARL6 HERC6 BBS12 RAB3A CDCA7
RPP21 DNAJC28 PGRMC2 MICOS10 SLC25A28 RPS13 CHCHD4 NUDT16L1 LMAN2 ULBP2 ZNHIT2 JAM3 TARDBP MEX3D ZNF641 ZNF346 H4C12 PUDP IPPK CEP44 RNF25 MYBL1 PIP5K1A IMMP2L LDB2
DECR1 ZNF444 IGFBP2 TAF1C GSK3A TNFAIP3 MT-ND5 BYSL NAXD GSTCD IGF2BP3 DLGAP4 SH3BP5 SIRPB1 RAD50 EXD2 RFNG UPRT IDNK ZHX3 PYCR3 APOBEC3H NEXN KCTD7 ZNF124
KRCC1 SLC7A11 PPP6R1 PAQR3 ATP13A2 KMT5C PARPBP DMWD H3C14 ITGB3BP MIER3 ZNF185 DLST DDIT3 GPR174 DEDD CFAP45 FKRP SAP30L BIN2 PPDPF FSTL1 NBN AHRR B4GALT6
CCR4 ERI1 TBC1D15 SZRD1 ZNF395 PIK3R1 LENG8 MED31 TAF4B STX8 E2F3 TCTA HJURP ECE2 PTK2B PFN2 ZNF266 LY75-CD302 HMGA1 DNAAF2 CENPA CCDC69 TRIM45 LDAH PAQR8
MRTFB EXOSC7 ACKR3 TRIM46 AHNAK F8A2 DPH2 NCK2 GZMA GALNS NEURL2 TM6SF1 CCRL2 ARHGAP33 ZNF484 ZNF775 ZCCHC4 RGS18 NQO2 SLC39A8 TESC GBE1 SLC39A13 LBH KLHL24
ALDH1A2 KHDC1L PEAK1 LY75 KCTD11 ISCA2 GGT7 NCLN ZKSCAN3 STRA6 BTN2A3P PGAP1 DEDD2 KCTD6 YWHAH CELSR2 RAB15 TMEM231 ISCU EOLA2 EIF3H DTD2 BCL2L11 MIS18BP1 BRMS1L
ZSCAN30 EIF1B UNC93B1 NSUN3 GPATCH8 ARRDC3 GNPNAT1 RGCC LDAF1 GPR68 SPRYD3 RAVER1 YKT6 CYB561D1 TUBA1A TLCD1 DSCC1 NPW CANT1 TMEM216 DDX42 CHURC1 H4C13 PELI2 COMMD10
B3GNT2 PXDN RAB43 MSANTD3-TMEFF1 SLC9A6 APBB3 RBKS GDPD3 PARP6 RCOR2 FKBP1C UMPS MEF2C ZNF429 PYCR2 MATCAP1 GPS2 IFNAR2 SLC35A4 GBA1 VAC14 CLCN5 PHF6 SULT1A2 CHMP2B
METTL23 TMEM238 IRGQ CLEC11A ZNF579 DDTL TCF25 IGF1R MFAP3 VDAC2 DCTPP1 HEXIM2 OSM LPCAT3 PDCD10 RNF220 SKA1 DDN PYROXD2 FGFBP3 MRFAP1 HCN3 FIBP MGST2 OTULINL
TLE6 ZNF286A SLC44A1 ATG101 PI16 BCL2A1 CTBP2 ZNF585B NUDCD1 TCF7 NDUFA13 FBXW11 H1-0 ZNF562 TPCN1 BPNT1 SHMT2 UQCRC2 ADGRE5 MKI67 FBXO10 TRIM34 MTX1 PPARD PRMT2
DDX6 VAMP5 WARS1 CASP6 LBHD1 MAPRE2 LPAR6 RTEL1 NMT1 GTPBP10 PDLIM1 SH2B1 CC2D1A HPRT1 ATP1B1 NCR3 KCTD15 EPB41L4B PLEKHF1 PLPP1 RFK DYNLT2 ENAH CXCL3 UBA5
ZNF516 RARA TMEM25 IRAK1 AMIGO3 SOCS4 ADGRE2 CLCN6 FLNA DNAJC25-GNG10 NAGLU DDT IFITM3 EMC4 FBXL13 TSEN54 TMEM11 TMEM214 MFAP4 MRPL43 RHOQ MAP2K2 ADCK5 LGALS3BP ATRIP
UBE2Z POLR1B FAM174A SPTAN1 PIP5K1C HPGD SMIM30 ARHGEF9 OXSM CD4 RAD23A MRPL30 FJX1 FLI1 H4C15 H4C3 SCYL2 DIS3L SORD ELL2 MRPL38 LGALS12 ZNF286B ASS1 PRR16
TMEM14A H4C16 EFCAB7 ZFX AMFR ABHD14B MED11 CDKL1 ASCC2 ICAM5 AARSD1 PGGHG MSMO1 TSEN15 ZNF347 RPL18A ARHGAP11A IFI35 SMIM13 PROSER1 CNNM2 PRUNE1 BEND6 TMEM128 DTWD2
ABCD1 FBXO41 USP31 DOLK DUS3L RNF122 ALKBH4 PTS ATP8B4 APOL2 LGALS1 RTL8B PSMB2 MVD SUMF2 BLVRA DHRS11 ATXN7 ARPC1A ID2 NME4 CEL LTB DNAJC12 KRABD5
ULBP1 BCKDHB ALDH6A1 DDAH2 TMEM222 GIMAP7 FTSJ1 SLC25A26 FAM229A SLC25A37 TMEM97 DCUN1D1 AKIRIN1 EEF1G DAPK1 NPM2 H1-3 PCNA TLE2 SHISA2 ZNF136 FAM222A CRIP1 SCMH1 TMOD4
FAM110A PRKX TTC14 NDST3 LEPROT DPAGT1 ALG10B WDR20 EEF1E1 GLIPR2 APLF ZNF652 ZNF518A SYCE2 ASB8 SNTA1 ARMC6 BTN2A1 CHKA CD6 CCDC116 PEX12 TMEFF1 DNAAF3 FOXN2
LRRC18 CD38 H1-4 SMIM10L1 PNPO WDR89 ANKRD11 DYRK1B CDK3 CITED2 VMAC MED22 COTL1 PEA15 TSTD3P SHQ1 ALG1L2 MTCL2 ACOT1 RBFOX2 RAD52 ZNF324B STRIP2 DNAJC25 FOXRED2
MBIP PEX11B RYK IKBIP ATG16L1 CYBRD1 IL18R1 ARHGAP30 CHST10 ABHD6 TNFRSF4 KRT86 BMAL2 NKTR SLC11A2 HDHD3 F8A1 ZNF561 MUSTN1 ZNF716 COQ2 NXT2 IL20RB ELP6 ERC1
EVA1B RIMKLB EFNA4 FBXW9 PCDHGB2 TMEM256 DUSP11 HEATR6 TADA1 CFD MSH6 SACK1G RABL2A ICA1L SPECC1L ATP5F1D LTBP4 EPSTI1 CCNT2 MPHOSPH6 FAM89B ZNF90 EGFL7 ERLEC1 ZNF585A
ATP5F1A RAB40B H4C6 RBM14 TMBIM4 NFIL3 ERMAP ALKBH3 CCDC163 GPT2 TDP1 SCOC RNF167 ESRRA CASTOR1 CHCHD10 ZSWIM9 TGIF2 ACTR2 ZNF414 HIP1R CDK2AP2 MGRN1 PPAN POMT1
POLR2J CTSD UBFD1 SERINC5 GPA33 HIBADH ZNF251 PEX19 RTN4RL1 CLGN TCF19 UBE2J2 CRAMP1 CYTL1 NID2 SEPTIN11 KCTD20 MATK KAT6A EDF1 PMF1-BGLAP TSPAN32 ZNF217 PTGES3L-AARSD1 IRX5
SIRPG KRI1 TOLLIP DEGS1 GIMAP5 CLEC4A ZNF708 API5 TYW5 IL7R KIAA1549 GTPBP6 SMIM17 H4C2 CCDC32 MST1L FNBP1L TRAPPC1 SULT1A3 INKA1 JUND GNAS PLAU ZNF595 HIC1
MAPRE3 EIF2B5 SLC37A4 PLEKHB2 ENDOD1 ANTXR2 PRKY SLC67A2 ZNF473 SERF1B GNA12 AADAT NKIRAS1 TCN2 SPACA9 CNIH1 MYLIP CBFA2T3 MTLN POLR3F DHRS2 VAMP1 CD84 NOPCHAP1 RGS2
CCDC43 ASH1L CKLF DMTN APOBEC3D BICDL1 PKMYT1 ZMIZ1 RAP1GAP2 PDIK1L POLA2 RASL11A GRINA TIMM23B LST1 WDR41 GNGT2 CAND1 BCL11B FBF1 ATP6V1D PRKAR1A RABL2B LY6G5B TNNC1
YY2 CPT2 PCMTD2 DBNDD2 ARL4C TRERF1 TMED8 NCBP3 TMEM201 MRC2 MBLAC1 OBI1 HAPSTR1 SLC16A1 STK36 ZNF800 COMMD5 THEMIS CDK17 SYDE2 BEX3 HMG20A NLGN2 SH3RF1 HOMER3
PRAF2 MLC1 YIPF6 CIRBP LAX1 JPT2 GUK1 ZNF18 DVL1P1 CXCR3 ZMAT3 SIX4 RAB37 PIP4K2C YIPF3 SAMD9L KHDC1 OVCA2 TMSB10 GOSR2 DHRS7B POC1B-GALNT4 PBXIP1 MAP10 KCNAB3
UBE2N ZNF420 ELOVL1 COL2A1 IMMT MTRFR SLC36A1 PRSS21 PUS7 EI24 NUDT14 STBD1 FBXO28 PRKACA SC5D REP15 TMEM160 FBXL14 ACAD9 ABI3 CCNJL FRMD8P1 NBDY NFU1 ZFP1
ICAM4 NRXN2 THTPA IMPA2 CLDND1 TSHZ1 ALCAM CNBP FAM86B2 EFR3A APOBEC3G DNAJC14 ZNF732 RDM1 FNTB SAMSN1 LRRN1 ZFP28 CYTH2 CD48 ATP6V1G2 LRRC39 ZKSCAN4 UTP14C SBK1
CNOT2 PDGFC BRMS1 ABCG2 DEXI SEPTIN8 ARSA ZNF670 ZC3H10 TIMM23 GAL3ST4 TBC1D2 TXN2 UBE2Q2 SYVN1 CDKN2C GCH1 PHGDH PPAN-P2RY11 STAG1 ZNF728 IFFO2 PIGB LPP RAPGEF1
ARHGAP26 SMPD1 ATP13A3 NUMA1 PRPS2 TDG TIMP2 DHCR7 MKLN1 KANTR COPS8 RECQL4 ARRDC1 MT1X ARFIP1 DNAJB4 SETD4 FAM86B1 ISL2 MRPL19 JMJD8 F8A3 INSIG2 TSSK6 FBXO8
MTERF4 WDR5B IQGAP2 MESD TRAF3 TMEM38B REST PIGV RBM18 PDGFA TREX2 SLC25A19 CIPC CYB561A3 ZYX TMED9 TMEM91 ODR4 RIOK2 DCAF5 OSBPL9 H4C11 ZUP1 GLRX3 OPRL1
PPP2R5A DDX19A MEX3A RAB40A METTL25 RAB30 SLC7A6 IDH3G LSM4 QSER1 ZFAND6 H4C14 YIF1A CDKN3 LCT MED29 TMEM229B CCDC92 GNMT CCER2 CLTB TRMT10A RNASE2 DENND10 TMEM86B
CD5 BTN2A2 HSPB6 AEBP1 COX7C EGFL8 B4GALNT1 PARP9 PSMA4 LPCAT1 RBPJ TIPE2 PKIB EFNA3 ELOA SBF1 CPA3 EVI2A NDUFB1 NR2C2AP SLC66A3 NCOA7 LIN37 H2AC8 DHFR
ANKRD33B TGDS ZNF362 GALNT4 KCNH2 ELOVL3 HRAS TMC8 CANX PPIE SNRPC PGLS WDR46 HTATSF1 FLOT2 TNFAIP8 ZNF665 KCNQ4 FDXACB1 H2AC4 KLF3 TTI1 CCDC74B FBXL18 MKNK2
GMPR2 TIMM10 NXF1 ZNF688 DICER1 DYNLT1 ADI1 TTBK2 RUMY1 ZNF292 SORBS3 RAD54B GFI1B APRT POLE4 BSPRY H2BC11 RUMY4 HSD17B8 FSTL3 ZDHHC9 CCDC117 ORAI3 OAZ2 RHOH
CPOX APOL1 HMGCS1 EXOSC2 TWNK IRF1 SUPT7L PPP1R12A GLUD2 MST1 SELL KIAA1191 EHD1 CMSS1 LRRC61 INPP4A GUCD1 PCMTD1 RAB24 UTP14A RAB40AL PIK3R2 PVR TMEM177 IMPDH1
APOBEC3F PDE6G MPND KRT10 RASSF2 PRG2 TAB2 KLF2 EEIG1 RASA4B WEE1 ADARB1 PAX9 VPS9D1 CCDC120 MDH1B DCPH1 CAT HAUS1 STAP1 SEC61A1 ZSCAN2 ZNF718 YTHDF2 GIMAP8
AHCYL1 CES3 SLMAP CD63 NDUFA12 GHRH TMEM267 TGOLN2 ATOSB CD3G PDXP WWC1 CHRNA9 TMEM101 TOMM40L SLC25A22 MMAA TACC1 POGLUT2 PARL IFT80 NVL STRADA OXA1L RCBTB2
SLC27A2 ANKRD23

Study: PMC6604319
